# sudden infant death syndrome

Organism: Caenorhabditis elegans
Source: Alliance of Genome Resources disease annotations
Evidence codes: IEA electronic annotation

A syndrome that is characterized by the sudden death of an infant that is not predicted by medical history and remains unexplained after a thorough forensic autopsy and detailed death scene investigation.

Associated genes (4):
- mod-5 (Transporter): implicated via orthology, IEA based on Slc6a4 (Mmu)
- spr-2 (Suppressor of presenilin-2): implicated via orthology, IEA based on TSPYL1 (Hsa)
- stn-1 (Syntrophin-1): implicated via orthology, IEA based on SNTA1 (Hsa)
- vhl-1 (von Hippel-Lindau tumor suppressor homolog): implicated via orthology, IEA based on Vhl (Mmu)

Identifier: DOID:9007
Synonyms: cot death; cot deaths; crib death; SID; SIDS; sudden death of nonspecific cause in infancy
Parent terms: is a syndrome; is a Infant Death; is a Sudden Death
